# striated muscle contraction

Organism: Canis lupus familiaris
Source: Gene Ontology annotations
Aspect: biological process
Evidence codes: IBA biological aspect of ancestor; IEA electronic annotation

A process in which force is generated within striated muscle tissue, resulting in the shortening of the muscle. Force generation involves a chemo-mechanical energy conversion step that is carried out by the actin/myosin complex activity, which generates force through ATP hydrolysis. Striated muscle is a type of muscle in which the repeating units (sarcomeres) of the contractile myofibrils are arranged in registry throughout the cell, resulting in transverse or oblique striations observable at the level of the light microscope.

Genes annotated directly (3):
- LMOD3 (leiomodin 3): involved in, IEA
- PGAM2 (phosphoglycerate mutase 2): involved in, IEA
- VPS54 (VPS54 subunit of GARP complex): involved in, IEA

Genes annotated directly: involved in, IBA; IEA (4):
MYLK2, RYR1, RYR2, RYR3

Further genes annotated to more specific terms (52):
- SCN3B (sodium voltage-gated channel beta subunit 3)
- CASQ2 (calsequestrin 2)
- MYL3 (myosin light chain 3)
- CACNB2 (calcium voltage-gated channel auxiliary subunit beta 2)
- KCNH2 (potassium voltage-gated channel subfamily H member 2)
- TNNT3 (troponin T3, fast skeletal type)
- ATP1B1 (ATPase Na+/K+ transporting subunit beta 1)
- SCN1B (sodium voltage-gated channel beta subunit 1)
- CHRNA1 (cholinergic receptor nicotinic alpha 1 subunit)
- KCNQ1 (potassium voltage-gated channel subfamily Q member 1)
- MB (myoglobin)
- MYL2 (myosin light chain 2)
- SCN5A (sodium voltage-gated channel alpha subunit 5)
- TNNI2 (troponin I2, fast skeletal type)
- KCNE3 (potassium voltage-gated channel subfamily E regulatory subunit 3)
- KCNJ8 (potassium inwardly rectifying channel subfamily J member 8)
- KCNE2 (potassium voltage-gated channel subfamily E regulatory subunit 2)
- PKP2 (plakophilin 2)
- SCN10A (sodium voltage-gated channel alpha subunit 10)
- TNNT1 (troponin T1, slow skeletal type)
- TNNI1 (troponin I1, slow skeletal type)
- CACNA2D1 (calcium voltage-gated channel auxiliary subunit alpha2delta 1)
- CHRNG (cholinergic receptor nicotinic gamma subunit)
- STAC (SH3 and cysteine rich domain)
- TNNT2 (troponin T2, cardiac type)
- SYNM (synemin)
- CSRP3 (cysteine and glycine rich protein 3)
- MYH3 (myosin heavy chain 3)
- CHRNB1 (cholinergic receptor nicotinic beta 1 subunit)
- A0A8I3P4I4
- MYL4 (myosin light chain 4)
- TNNI3 (troponin I3, cardiac type)
- KCNA5 (potassium voltage-gated channel subfamily A member 5)
- MYH7 (myosin heavy chain 7)
- STAC2 (SH3 and cysteine rich domain 2)
- CHRND (cholinergic receptor nicotinic delta subunit)
- SCN2B (sodium voltage-gated channel beta subunit 2)
- KCNE5 (potassium voltage-gated channel subfamily E regulatory subunit 5)
- TCAP (titin-cap)
- CACNA1D (calcium voltage-gated channel subunit alpha1 D)
- GAA (alpha glucosidase)
- A0A8I3MQN7
- SCN1A (sodium voltage-gated channel alpha subunit 1)
- GRK2 (G protein-coupled receptor kinase 2)
- SNTA1 (syntrophin alpha 1)
- DLG1 (discs large MAGUK scaffold protein 1)
- MYH14 (myosin heavy chain 14)
- TTN (titin)
- MYH8 (myosin heavy chain 8)
- RCSD1 (RCSD domain containing 1)
- A0A8I3PYI8
- TNNC1 (troponin C1, slow skeletal and cardiac type)

Identifier: GO:0006941
Synonyms: sarcomeric muscle contraction
Parent terms: is a muscle contraction
Child terms with annotated genes: skeletal muscle contraction (19); cardiac muscle contraction (38)
